Organism: Homo sapiens
Source: MSigDB 2026.2.Hs, GO molecular function

Members (6):
DFFA, UBE3D, ABCE1, TMBIM6, RNH1, BRAT1

Set: GOMF_NUCLEASE_INHIBITOR_ACTIVITY
nuclease inhibitor activity
Exact source: GO:0140721
